Gene set: regulation of neuron projection development (GO:0010975)
Species: Caenorhabditis elegans
Database: WormEnrichr library GO Biological Process GeneRIF Predicted zscore
Set type: genes predicted for the term from their co-expression with genes already linked to it

Genes (200):
arrd-4, unc-129, W06H8.6, syg-1, chd-3, lron-11, madd-2, din-1, chd-7, fmil-1, F33G12.6, hlb-1, dpy-27, ttyh-1, asd-2, ZK287.1, dep-1, zfh-2, mec-8, B0198.3, efn-4, ten-1, C17H11.6, egl-46, efn-2,
clec-78, jac-1, syd-1, dlg-1, fln-2, ttbk-7, wrk-1, Y39G10AR.11, egl-30, F47G4.4, F38B6.6, W03G11.4, ptp-1, crb-1, dsh-1, Y64G10A.7, tag-278, Y67D8C.9, hst-3.2, vab-3, syd-9, eva-1, ifa-3, F28E10.1, unc-5,
F52G3.1, ddr-2, ceh-48, Y97E10AR.1, igcm-3, Y43F8C.3, dpy-21, col-121, C11E4.6, afd-1, ccep-290, flcn-1, set-19, kal-1, set-16, unc-6, F46H5.4, pha-4, spc-1, C35E7.4, K09F5.6, C16H3.3, zfp-1, scd-1, tsp-17,
toca-1, C02B10.3, dgn-1, nab-1, tol-1, unc-83, F10G8.8, ceh-6, mig-38, syd-2, slo-1, T19C4.1, sdn-1, F54E4.3, zag-1, plx-2, igcm-1, mig-10, cutl-28, daf-19, rga-2, jmjd-3.1, C29H12.6, cfi-1, unc-73,
miz-1, hmr-1, B0353.1, apb-1, dys-1, lin-59, ptr-25, zoo-1, faxc-1, hbl-1, cwn-2, ftt-2, ptp-3, sax-3, cam-1, mab-20, chts-1, ced-11, F11D5.1, pac-1, nlr-1, mapk-15, rpm-1, lgl-1, atgp-1,
fmi-1, rig-1, unc-70, cbp-1, let-526, lad-2, ptrn-1, F07C6.4, C05A9.2, osg-1, F20C5.6, T28D6.4, atf-2, unc-44, dpy-17, nsy-1, R03H10.2, rsf-1, aex-3, pros-1, C06B8.7, F14B4.1, T09B4.5, F57A8.1, unc-33,
ceh-20, bug-1, clc-6, syg-2, alg-1, mig-15, ncam-1, cdh-3, magi-1, klc-2, rhgf-2, sup-12, nsy-4, F07A5.4, shn-1, ddr-1, cfz-2, unc-115, egl-27, ttx-1, cnt-2, sup-37, ldb-1, rrc-1, F26F12.3,
sma-9, lin-17, ajm-1, ncx-3, gogo-1, ebax-1, gei-4, cdh-9, lrch-1, agr-1, dex-1, dip-2, max-1, F53B3.5, dyf-7, bam-2, C05E11.3, F25F8.1, grdn-1, smp-1, marc-4, apl-1, frm-2, zig-10, ephx-1
